Organism: Saccharomyces cerevisiae S288C
Source: Gene Ontology annotations
Aspect: biological process
Evidence codes: IBA biological aspect of ancestor; IEA electronic annotation; IGI genetic interaction; IMP mutant phenotype; NAS non-traceable author statement

Genes annotated directly (43):
- ATG13 (serine/threonine protein kinase regulatory subunit ATG13): involved in, IMP PMID:18701704; IBA
- VPS13 (membrane morphogenesis protein VPS13): involved in, IMP PMID:41213228
- ATG31 (Atg31p): involved in, IMP PMID:18701704
- KES1 (oxysterol-binding protein KES1): involved in, IGI with SWH1, OSH7, OSH3, OSH6 PMID:15367582; IEA
- VAM7 (Vam7p): involved in, IMP PMID:18701704
- ATG15 (triglyceride lipase ATG15): involved in, IMP PMID:18701704; IBA
- SWH1 (oxysterol-binding protein related protein SWH1): involved in, IGI with OSH7, OSH3, OSH6, OSH2 PMID:15367582; IBA; IEA
- TRS85 (Trs85p): involved in, IMP PMID:18701704
- OSH3 (oxysterol-binding protein related protein OSH3): involved in, IGI with SWH1, OSH7, OSH6, OSH2 PMID:15367582; IBA; IEA
- ATG12 (Atg12p): involved in, IMP PMID:18701704; IBA
- ATG1 (serine/threonine protein kinase ATG1): involved in, IMP PMID:18701704; IBA
- YPT7 (Rab family GTPase YPT7): involved in, IMP PMID:18701704
- ATG4 (cysteine protease ATG4): involved in, IMP PMID:18701704; IBA
- ATG17 (protein kinase regulatory subunit ATG17): involved in, IMP PMID:18701704; IBA
- ATG16 (Atg16p): involved in, IMP PMID:18701704
- ATG21 (Atg21p): involved in, IMP PMID:18701704
- ATG11 (autophagy protein ATG11): involved in, IMP PMID:18701704; IBA
- ATG2 (Atg2p): involved in, IMP PMID:18701704; IBA
- VPS41 (Vps41p): involved in, IMP PMID:18701704
- VPS30 (beclin 1): involved in, IMP PMID:18701704
- ATG18 (phosphoinositide binding protein ATG18): involved in, IMP PMID:18701704
- VAC8 (protein anchor VAC8): involved in, IMP PMID:12529432; IMP PMID:18701704; NAS PMID:18701704
- SHP1 (protein phosphatase regulator SHP1): involved in, IMP PMID:20855502
- SNX4 (Snx4p): involved in, IMP PMID:18701704; IBA
- CHM7 (phosphatidic acid-binding protein CHM7): involved in, IMP PMID:39721364
- ATG7 (Atg7p): involved in, IMP PMID:18701704; IBA
- ATG8 (ubiquitin-like protein ATG8): involved in, IMP PMID:18701704
- ATG5 (Atg5p): involved in, IMP PMID:18701704; IBA
- ATG10 (E2-like conjugating enzyme): involved in, IMP PMID:18701704
- ATG9 (autophagy protein ATG9): involved in, IMP PMID:18701704; IBA
- VAM6 (Vam6p): involved in, IMP PMID:18701704
- CDC48 (AAA family ATPase CDC48): involved in, IMP PMID:20855502
- VPS33 (tethering complex ATP-binding subunit VPS33): involved in, IMP PMID:18701704
- NVJ1 (Nvj1p): involved in, IMP PMID:12529432; NAS PMID:18701704
- ATG29 (Atg29p): involved in, IMP PMID:18701704
- OSH2 (oxysterol-binding protein related protein OSH2): involved in, IGI with SWH1, OSH7, OSH3, OSH6 PMID:15367582; IBA; IEA
- HES1 (oxysterol-binding protein related protein HES1): involved in, IGI with SWH1, OSH7, OSH3, OSH6 PMID:15367582; IEA
- HSV2 (phosphatidylinositol-3,5-bisphosphate binding protein HSV2): involved in, IMP PMID:18769150
- ATG3 (Atg3p): involved in, IMP PMID:18701704
- OSH6 (oxysterol-binding protein OSH6): involved in, IGI with SWH1, OSH7, OSH3, OSH2 PMID:15367582; IBA; IEA
- VAM3 (SNAP receptor VAM3): involved in, IMP PMID:18701704
- ATG14 (Atg14p): involved in, IMP PMID:18701704
- OSH7 (oxysterol-binding protein related protein OSH7): involved in, IGI with SWH1, OSH3, OSH6, OSH2 PMID:15367582; IBA; IEA

Complexes and other annotated entities (1):
- NVJ1-VAC8 nucleus-vacuole junction complex: involved in, NAS PMID:18701704

GO term: piecemeal microautophagy of the nucleus
Degradation of a cell nucleus by microautophagy.
Identifier: GO:0034727
Synonyms: PMN
Parent terms: is a microautophagy; is a nucleophagy
